Organism: Mus musculus
Source: miEAA, miRWalk GO mature

microRNAs (21):
- mmu-miR-15a-5p
- mmu-miR-26a-5p
- mmu-miR-758-3p
- mmu-miR-34b-5p
- mmu-mir-29a
- mmu-miR-128-3p
- mmu-miR-31-5p
- mmu-miR-17-5p
- mmu-miR-137-3p
- mmu-miR-297a-5p
- mmu-miR-1a-3p
- mmu-miR-340-5p
- mmu-miR-425-5p
- mmu-miR-223-3p
- mmu-let-7b-5p
- mmu-miR-541-5p
- mmu-miR-301b-3p
- mmu-miR-24-3p
- mmu-miR-9-5p
- mmu-miR-103-3p
- mmu-miR-149-5p

microRNA set: GO0001953 negative regulation of cell matrix adhesion
